# A549-lung

Organism: Homo sapiens
Source: Enrichr library Achilles fitness
Set type: genes whose shRNA knockdown changes the fitness of a cancer cell line more than in other lines
Resource: http://www.broadinstitute.org/achilles

Fitness increased (91):
DOP1A, SMU1, ANXA4, PEX11B, CYP21A2, MYL7, KIR2DS4, PCSK9, HNRNPA3P1, CDK19, BMPR1A, ME2, MIB2, DMRT3, HNRNPA3, CYB561, TMED2, MYO18A, NUP153, CLNK, SYT10, FOXA3, SPTLC1, POLD1, TSC22D3,
KCNB2, PRDM1, NIN, ZNF799, GJA3, CHRM4, SENP3, RBM10, SDS, SUB1, KIR3DX1, EFTUD2, PTPN11, SGPP2, PLXND1, ZNF568, GSAP, SFXN1, MEX3D, LPAR4, ZMYM1, PCDH15, OR6B3, DR1, LIMD1,
E4F1, PCDHA11, RBM5, ABCC3, NLGN1, SMC1A, TUSC2, MUC7, DHX16, C1QBP, PSMD11, ZNF420, PPP3CA, AZIN1, ZNF443, ADAR, GPR83, KLF5, CDH3, URI1, ULK2, POLR2A, PRPF8, SLC29A3, EHMT1,
EOMES, BCLAF3, SETBP1, DGKQ, BRAP, TCF20, CACNA2D2, STX19, TSHZ3, TRIM7, TP53BP1, TAP2, RBBP4, VCP, ECH1, ZNF775

Fitness decreased (61):
DIO2, S100A13, HNRNPH3, PRPF38A, GPR143, KAT5, CRK, PPRC1, MED28, PDCD1, CHFR, CHRNA4, ARHGDIG, HNF1B, FKBP9, RAPGEF1, TNS3, OR10R2, TBL3, ATP6V0E1, MDM4, PI4KAP2, TAOK1, FKBP9P1, CXCR6,
PLXNA4, GPR142, CXCL2, ZNF460, POLR3G, TCF3, STK17A, EIF4G1, EGFL6, PRPF38B, FIP1L1, HSD17B11, RAB28, SLC17A7, TEAD1, TUBGCP3, CDH5, TNK2, STK32A, SLCO2A1, HMSD, ATP5PO, ARF4, USP1, RPS25,
FOXK1, BHMT2, F11R, UBE2D3, NLGN4X, NAPEPLD, RND3, PAPPA, GUCY1A2, NES, SLC25A13
